# GOBP_PIGMENT_BIOSYNTHETIC_PROCESS

Organism: Homo sapiens
Source: MSigDB 2026.2.Hs, GO biological process

pigment biosynthetic process

Members (53):
ZEB2, GIPC1, UROD, TRPC1, DCT, NFE2L1, COX15, ASIP, ALB, TMEM14C, RAB38, WNT5A, ALAS2, RPE65, OCA2, SLC25A38, ALAD, TYRP1, ABCB7, TMEM14B, CITED1, MGRN1, APPL1, PGRMC1, ATP7A,
OPN3, ATP5IF1, MIMS2, FLVCR1, SRRD, SLC45A2, SLC6A9, CDH3, MC1R, POMC, CTNS, ALAS1, HMBS, PMEL, GPR143, FXN, RAPGEF2, ABCB10, TMEM14DP, TYR, PPOX, UROS, FECH, TMEM14EP, CPOX,
COX10, TSPO, MFSD12

Exact source: GO:0046148
